Curated Gene Ontology annotations of one organism
Evidence codes: IDA direct assay; IMP mutant phenotype; IPI physical interaction

RNA uridylyltransferase activity (molecular function, GO:0050265)
- P2 (RNA-directed RNA polymerase): enables, IDA PMID:18614640

RNA-directed RNA polymerase activity (molecular function, GO:0003968)
- P2: enables, IDA PMID:17237359; enables, IDA PMID:11602748; enables, IDA PMID:10619851

identical protein binding (molecular function, GO:0042802)
- P1 (Major inner protein P1): enables, IPI with UniProtKB:P11126 PMID:16765897; enables, IPI with UniProtKB:P11126 PMID:23891288

ribonucleoside triphosphate phosphatase activity (molecular function, GO:0017111)
- P4 (Packaging enzyme P4): enables, IDA PMID:7474083

symbiont entry into host (biological process, GO:0044409)
- P5 (Peptidoglycan hydrolase gp5): involved in, IDA PMID:1390911

host cell membrane (cellular component, GO:0033644)
- P9 (Major envelope protein): part of, IDA PMID:26213264

host outer membrane (cellular component, GO:0044384)
- P10 (Envelope protein P10): part of, IDA PMID:3608985

viral procapsid (cellular component, GO:0046729)
- P4: part of, IDA PMID:23077625

Organism: Pseudomonas phage phi6
